Organism: Homo sapiens
Source: Harmonizome dataset TargetScan Predicted Conserved microRNA Targets
Set type: microRNA
Association: target gene-microRNA associations predicted using conserved miRNA seed sequences
Measurement: association by computational motif search

Genes (129):
- ZNF362 (zinc finger protein 362)
- PHF12 (PHD finger protein 12)
- ATOX1 (antioxidant 1 copper chaperone)
- SLC25A27 (solute carrier family 25 member 27)
- HEXIM1 (HEXIM P-TEFb complex subunit 1)
- TBX15 (T-box transcription factor 15)
- C5orf63 (chromosome 5 open reading frame 63)
- BAHD1 (bromo adjacent homology domain containing 1)
- B4GALT2 (beta-1,4-galactosyltransferase 2)
- MPZ (myelin protein zero)
- C16orf82 (chromosome 16 open reading frame 82)
- MBD6 (methyl-CpG binding domain protein 6)
- PFN2 (profilin 2)
- SPOPL (speckle type BTB/POZ protein like)
- USP12 (ubiquitin specific peptidase 12)
- PEA15 (proliferation and apoptosis adaptor protein 15)
- SASH1 (SAM and SH3 domain containing 1)
- NDFIP1 (Nedd4 family interacting protein 1)
- CNIH2 (cornichon family AMPA receptor auxiliary protein 2)
- RAB1B (RAB1B, member RAS oncogene family)
- RGS3 (regulator of G protein signaling 3)
- PPARGC1B (PPARG coactivator 1 beta)
- AGAP2 (ArfGAP with GTPase domain, ankyrin repeat and PH domain 2)
- SCN5A (sodium voltage-gated channel alpha subunit 5)
- TOX4 (TOX high mobility group box family member 4)
- ARF3 (ARF GTPase 3)
- UBTF (upstream binding transcription factor)
- ZNF219 (zinc finger protein 219)
- ALX4 (ALX homeobox 4)
- CS (citrate synthase)
- MED29 (mediator complex subunit 29)
- PLP1 (proteolipid protein 1)
- SLC48A1 (solute carrier family 48 member 1)
- TRIM7 (tripartite motif containing 7)
- ELMOD3 (ELMO domain containing 3)
- ESRP2 (epithelial splicing regulatory protein 2)
- GNAT1 (G protein subunit alpha transducin 1)
- NDUFA11 (NADH:ubiquinone oxidoreductase subunit A11)
- CUX1 (cut like homeobox 1)
- RHPN1 (rhophilin Rho GTPase binding protein 1)
- KCNE4 (potassium voltage-gated channel subfamily E regulatory subunit 4)
- GDE1 (glycerophosphodiester phosphodiesterase 1)
- PCDH7 (protocadherin 7)
- ADCY6 (adenylate cyclase 6)
- ZNF618 (zinc finger protein 618)
- TTBK1 (tau tubulin kinase 1)
- GOLT1A (golgi transport 1A)
- USP27X (ubiquitin specific peptidase 27 X-linked)
- CELSR2 (cadherin EGF LAG seven-pass G-type receptor 2)
- ZNF385A (zinc finger protein 385A)
- VANGL2 (VANGL planar cell polarity protein 2)
- ZMYM2 (zinc finger MYM-type containing 2)
- DHX58 (DExH-box helicase 58)
- MRPL50 (mitochondrial ribosomal protein L50)
- SYT12 (synaptotagmin 12)
- PLCB3 (phospholipase C beta 3)
- SMYD5 (SMYD family member 5)
- RFX1 (regulatory factor X1)
- MSI1 (musashi RNA binding protein 1)
- ELAVL3 (ELAV like RNA binding protein 3)
- LIM2 (lens intrinsic membrane protein 2)
- CAVIN1 (caveolae associated protein 1)
- NKIRAS2 (NFKB inhibitor interacting Ras like 2)
- TNFRSF12A (TNF receptor superfamily member 12A)
- CEP120 (centrosomal protein 120)
- BCAS1 (brain enriched myelin associated protein 1)
- BRWD1 (bromodomain and WD repeat domain containing 1)
- LZTS2 (leucine zipper tumor suppressor 2)
- HECTD3 (HECT domain E3 ubiquitin protein ligase 3)
- COA7 (cytochrome c oxidase assembly factor 7)
- TMEM135 (transmembrane protein 135)
- PTP4A1 (protein tyrosine phosphatase 4A1)
- CAD (carbamoyl-phosphate synthetase 2, aspartate transcarbamylase, and dihydroorotase)
- GABBR1 (gamma-aminobutyric acid type B receptor subunit 1)
- CYP4F8 (cytochrome P450 family 4 subfamily F member 8)
- TRAF4 (TNF receptor associated factor 4)
- GSE1 (Gse1 coiled-coil protein)
- KPNA4 (karyopherin subunit alpha 4)
- MGAT3 (beta-1,4-mannosyl-glycoprotein 4-beta-N-acetylglucosaminyltransferase)
- ESRRA (estrogen related receptor alpha)
- JUNB (JunB proto-oncogene, AP-1 transcription factor subunit)
- SH3PXD2B (SH3 and PX domains 2B)
- ANKRD52 (ankyrin repeat domain 52)
- OTUB1 (OTU deubiquitinase, ubiquitin aldehyde binding 1)
- HTRA2 (HtrA serine peptidase 2)
- PTPRU (protein tyrosine phosphatase receptor type U)
- NDST1 (N-deacetylase and N-sulfotransferase 1)
- AUP1 (AUP1 lipid droplet regulating VLDL assembly factor)
- RBMS3 (RNA binding motif single stranded interacting protein 3)
- RXRB (retinoid X receptor beta)
- AKT1S1 (AKT1 substrate 1)
- PCSK9 (proprotein convertase subtilisin/kexin type 9)
- SH3TC2 (SH3 domain and tetratricopeptide repeats 2)
- C2CD2L (C2CD2 like)
- MARK2 (microtubule affinity regulating kinase 2)
- SLC29A4 (solute carrier family 29 member 4)
- MDGA1 (MAM domain containing glycosylphosphatidylinositol anchor 1)
- WDTC1 (WD and tetratricopeptide repeats 1)
- FBXW9 (F-box and WD repeat domain containing 9)
- PLPPR2 (phospholipid phosphatase related 2)
- NDRG4 (NDRG family member 4)
- SYNGAP1 (synaptic Ras GTPase activating protein 1)
- SOX12 (SRY-box transcription factor 12)
- PER3 (period circadian regulator 3)
- SMIM12 (small integral membrane protein 12)
- BBC3 (BCL2 binding component 3)
- LRCH4 (leucine rich repeats and calponin homology domain containing 4)
- ZBTB7B (zinc finger and BTB domain containing 7B)
- FBXO41 (F-box protein 41)
- SCN1B (sodium voltage-gated channel beta subunit 1)
- CAMKK1 (calcium/calmodulin dependent protein kinase kinase 1)
- WSCD2 (WSC domain sialate O sulfotransferase 2)
- IRX2-DT (IRX2 divergent transcript)
- BMPR1B (bone morphogenetic protein receptor type 1B)
- CREB1 (cAMP responsive element binding protein 1)
- PDLIM4 (PDZ and LIM domain 4)
- SIPA1L3 (signal induced proliferation associated 1 like 3)
- MEX3A (mex-3 RNA binding family member A)
- LPP (LIM domain containing preferred translocation partner in lipoma)
- INO80D (INO80 complex subunit D)
- SPOCK2 (SPARC (osteonectin), cwcv and kazal like domains proteoglycan 2)
- ADAT2 (adenosine deaminase tRNA specific 2)
- GATAD2B (GATA zinc finger domain containing 2B)
- ST7L (suppression of tumorigenicity 7 like)
- C22orf46P (chromosome 22 open reading frame 46, pseudogene)
- SCRT1 (scratch family transcriptional repressor 1)
- IGF2 (insulin like growth factor 2)
- WASF2 (WASP family member 2)
- CPLX2 (complexin 2)

Gene set: hsa-miR-4313
Link: http://www.targetscan.org/cgi-bin/targetscan/vert_70/targetscan.cgi?mirg=hsa-miR-4313
